# retinitis pigmentosa 41

Organism: Xenopus laevis
Source: Alliance of Genome Resources disease annotations
Evidence codes: IEA electronic annotation

A retinitis pigmentosa that has material basis in mutation in the PROM1 gene on chromosome 4p15.

Associated genes (1):
- prom1.L (prominin 1 L homeolog): implicated via orthology, IEA based on PROM1 (Hsa)

Identifier: DOID:0110376
Synonyms: Retinal Degeneration, Autosomal Recessive, Prominin-Related; RP41
Parent terms: is a autosomal recessive disease; is a retinitis pigmentosa
